# Intramolecular phosphotransferases (PHTR)

Organism: Drosophila melanogaster
Source: FlyBase gene groups

Members (7):
- Pglym78 (Phosphoglyceromutase 78)
- Pmm2 (Phosphomannomutase type 2)
- Pglym87 (Phosphoglyceromutase 87)
- Pgm2a (Phosphoglucomutase 2a)
- Pgm2b (Phosphoglucomutase 2b)
- Pgm1 (Phosphoglucose mutase 1)
- nst (nesthocker)

Identifier: FBgg0000822
Parent terms: subgroup of Intramolecular transferases (INTT)
